negative regulation of protein import into nucleus
Candida albicans SC5314, Gene Ontology annotations

Any process that stops, prevents, or reduces the frequency, rate or extent of the movement of proteins from the cytoplasm into the nucleus.

Identifier: GO:0042308
Synonyms: down regulation of protein import into nucleus; down-regulation of protein import into nucleus; downregulation of protein import into nucleus; negative regulation of protein import into cell nucleus; negative regulation of protein transport from cytoplasm to nucleus; negative regulation of protein-nucleus import
Parent terms: is a regulation of protein import into nucleus; is a negative regulation of nucleocytoplasmic transport; is a negative regulation of intracellular protein transport; is a negative regulation of protein localization to nucleus
Regulates: negatively regulates protein import into nucleus
Aspect: biological process
Evidence codes: IEA electronic annotation

Genes annotated directly (1):
- SHA3 (putative serine/threonine protein kinase): acts upstream of or within, IEA
